Set: HP_SPINAL_CORD_TUMOR
Species: Homo sapiens
Database: MSigDB 2026.2.Hs, Human Phenotype Ontology
Description: Spinal cord tumor. A neoplasm affecting the spinal cord. [https://orcid.org/0000-0002-0736-9199]
Exact source: HP:0010302

Members (15):
CCND1, COQ6, CREBBP, FLI1, HOXA13, LZTR1, MNX1, NF2, RNU5B-1, RPL10, SMARCB1, TRAPPC14, VANGL1, VHL, ZFTA
